Organism: Mus musculus
Source: Gene Ontology annotations
Aspect: biological process
Evidence codes: IBA biological aspect of ancestor; IGI genetic interaction; IMP mutant phenotype

Genes annotated directly (4):
- Fbxo22 (F-box protein 22): acts upstream of or within, IMP (occurs in myotube) PMID:19319192 | involved in, IBA
- Hdac4 (histone deacetylase 4): acts upstream of or within, IGI with Hdac5 (occurs in slow muscle cell; occurs in skeletal muscle tissue) PMID:17786239; IGI with Hdac9 (occurs in slow muscle cell; occurs in skeletal muscle tissue) PMID:17786239
- Hdac5 (histone deacetylase 5): acts upstream of or within, IGI with Hdac9 (occurs in slow muscle cell; occurs in skeletal muscle tissue) PMID:17786239; IGI with Hdac4 (occurs in slow muscle cell; occurs in skeletal muscle tissue) PMID:17786239
- Hdac9 (histone deacetylase 9): acts upstream of or within, IGI with Hdac5 (occurs in slow muscle cell; occurs in skeletal muscle tissue) PMID:17786239; IGI with Chadl (occurs in slow muscle cell; occurs in skeletal muscle tissue) PMID:17786239

Further genes annotated to more specific terms (8):
Actn3, Myog, Myod1, Myf6, Shox2, Bcl2, Lmod3, Myf5

GO term: regulation of skeletal muscle fiber development
Any process that modulates the frequency, rate or extent of skeletal muscle fiber development. Muscle fibers are formed by the maturation of myotubes. They can be classed as slow, intermediate/fast or fast.
Identifier: GO:0048742
Synonyms: regulation of skeletal muscle fibre development; regulation of skeletal myofiber development; regulation of skeletal myofibre development
Parent terms: is a regulation of myotube differentiation; is a regulation of cell development
Regulates: regulates skeletal muscle fiber development
Child terms with annotated genes: positive regulation of skeletal muscle fiber development (8)
